ZSWIM5
Homo sapiens, miEAA, miRTarBase mature

microRNAs (14):
hsa-miR-4793-3p, hsa-miR-6867-3p, hsa-miR-4713-5p, hsa-miR-4685-3p, hsa-miR-7113-3p, hsa-miR-6752-3p, hsa-miR-4287, hsa-miR-6500-3p, hsa-miR-205-5p, hsa-miR-452-3p, hsa-miR-942-5p, hsa-miR-4469, hsa-miR-629-3p, hsa-miR-4325
